mmu00120 Primary bile acid biosynthesis
Mus musculus, miEAA, miRWalk Pathways mature

microRNAs (2):
- mmu-miR-17-5p
- mmu-miR-301b-3p
